Organism: Homo sapiens
Source: miEAA, GO Annotations indirect mature

microRNAs (48):
- hsa-let-7b-5p
- hsa-miR-1-3p
- hsa-miR-106a-3p
- hsa-miR-106b-5p
- hsa-miR-122-5p
- hsa-miR-124-3p
- hsa-miR-128-3p
- hsa-miR-1303
- hsa-miR-130a-3p
- hsa-miR-130b-3p
- hsa-miR-155-5p
- hsa-miR-16-5p
- hsa-miR-17-5p
- hsa-miR-186-5p
- hsa-miR-193b-3p
- hsa-miR-20a-5p
- hsa-miR-20b-5p
- hsa-miR-216a-3p
- hsa-miR-222-3p
- hsa-miR-301a-3p
- hsa-miR-301b-3p
- hsa-miR-3135b
- hsa-miR-320a-3p
- hsa-miR-320e
- hsa-miR-331-3p
- hsa-miR-361-3p
- hsa-miR-3620-3p
- hsa-miR-3650
- hsa-miR-3666
- hsa-miR-3681-3p
- hsa-miR-371b-3p
- hsa-miR-4295
- hsa-miR-4438
- hsa-miR-449b-3p
- hsa-miR-454-3p
- hsa-miR-484
- hsa-miR-504-3p
- hsa-miR-519d-3p
- hsa-miR-615-3p
- hsa-miR-6715a-3p
- hsa-miR-6729-3p
- hsa-miR-6741-3p
- hsa-miR-6807-5p
- hsa-miR-7151-3p
- hsa-miR-8070
- hsa-miR-92b-3p
- hsa-miR-93-3p
- hsa-miR-93-5p

microRNA set: meiotic chromosome condensation (GO:0010032)
